# cardiolipin metabolic process

Organism: Canis lupus familiaris
Source: Gene Ontology annotations
Aspect: biological process
Evidence codes: IEA electronic annotation

The chemical reactions and pathways involving cardiolipin, 1,3-bis(3-phosphatidyl)glycerol.

Genes annotated directly (1):
- PNPLA8 (patatin like phospholipase domain containing 8): involved in, IEA

Further genes annotated to more specific terms (7):
- THEM5 (thioesterase superfamily member 5)
- PTPMT1 (protein tyrosine phosphatase mitochondrial 1)
- TAMM41 (TAM41 mitochondrial translocator assembly and maintenance homolog)
- HADHA (hydroxyacyl-CoA dehydrogenase trifunctional multienzyme complex subunit alpha)
- PGS1 (phosphatidylglycerophosphate synthase 1)
- TAFAZZIN (tafazzin, phospholipid-lysophospholipid transacylase)
- PLA2G6 (phospholipase A2 group VI)

Identifier: GO:0032048
Synonyms: cardiolipin metabolism
Parent terms: is a phosphatidylglycerol metabolic process
Child terms with annotated genes: cardiolipin biosynthetic process (3); cardiolipin acyl-chain remodeling (4)
